Organism: Mus musculus
Source: miEAA, miRTarBase mature

microRNAs (2):
mmu-miR-804, mmu-miR-709

microRNA set: Pum3
